Gene set: Choroiditis
Species: Homo sapiens
Database: Enrichr library Rare Diseases GeneRIF Gene Lists
Set type: genes associated with a disease
Resource: https://www.ncbi.nlm.nih.gov/gene/about-generif

Genes (28):
- ARMS2 (age-related maculopathy susceptibility 2)
- CFB (complement factor B)
- CFH (complement factor H)
- CNGB3 (cyclic nucleotide gated channel subunit beta 3)
- CXCL8 (C-X-C motif chemokine ligand 8)
- ENO2 (enolase 2)
- ERAP1 (endoplasmic reticulum aminopeptidase 1)
- ERAP2 (endoplasmic reticulum aminopeptidase 2)
- HLA-A (major histocompatibility complex, class I, A)
- HLA-B (major histocompatibility complex, class I, B)
- HLA-C (major histocompatibility complex, class I, C)
- HLA-DRB1 (major histocompatibility complex, class II, DR beta 1)
- HTRA1 (HtrA serine peptidase 1)
- IFNG (interferon gamma)
- IL10 (interleukin 10)
- IL17A (interleukin 17A)
- IL1A (interleukin 1 alpha)
- IL1B (interleukin 1 beta)
- IL6 (interleukin 6)
- KIR2DL1 (killer cell immunoglobulin like receptor, two Ig domains and long cytoplasmic tail 1)
- KIR2DS1 (killer cell immunoglobulin like receptor, two Ig domains and short cytoplasmic tail 1)
- KIR2DS2 (killer cell immunoglobulin like receptor, two Ig domains and short cytoplasmic tail 2)
- KIR2DS3 (killer cell immunoglobulin like receptor, two Ig domains and short cytoplasmic tail 3)
- KIR2DS4 (killer cell immunoglobulin like receptor, two Ig domains and short cytoplasmic tail 4 (gene/pseudogene))
- KIR3DL1 (killer cell immunoglobulin like receptor, three Ig domains and long cytoplasmic tail 1)
- KIR3DS1 (killer cell immunoglobulin like receptor, three Ig domains and short cytoplasmic tail 1)
- P2RX7 (purinergic receptor P2X 7)
- TNF (tumor necrosis factor)
